# MSC

Organism: Homo sapiens
Source: xCell

Signature 1 from FANTOM (8):
PLA2G5, HTR7, ADAMTS12, PKD2L1, MMP17, CDKL5, CTRB2, ZNRF4

Signature 2 from FANTOM (11):
PKD2L1, CTRB2, CCL21, HTR7, ADAMTS12, TNP2, PRB3, CDKL5, ZNRF4, ZNF408, MMP17

Signature 3 from FANTOM (18):
ADAMTS12 CCN4 CDKL5 COL10A1 COPS8 CTRB2 DVL1 HAS1 HTR7 MMP17 NPAS1 PKD2L1 PLA2G5 PRB3 TNP2 TRIM3 TSSK1B ZNRF4

Signature 1 from HPCA (36):
HAND2, TRMT112, SPAG16, TBC1D17, SF3B5, MRPL24, SNF8, EEF1D, DCTD, NDUFA8, KIF22, CABIN1, NHEJ1, LAMP1, PRX, SCAMP3, EMILIN1, TMEM147, PARN, POLR2G, CUEDC2, MKRN2, EIF4E2, PODNL1, THAP3,
SPCS1, CUL7, ZNF446, SLC35A2, SIX5, MRPS11, SLC38A10, DDOST, YIF1A, STUB1, RER1

Signature 2 from HPCA (19):
- EMILIN1 (elastin microfibril interfacer 1)
- EIF4E2 (eukaryotic translation initiation factor 4E family member 2)
- DCTD (dCMP deaminase)
- YIF1A (Yip1 interacting factor homolog A, membrane trafficking protein)
- THAP3 (THAP domain containing 3)
- SCAMP3 (secretory carrier membrane protein 3)
- CUL7 (cullin 7)
- POLR2G (RNA polymerase II subunit G)
- SF3B5 (splicing factor 3b subunit 5)
- CABIN1 (calcineurin binding protein 1)
- PODNL1 (podocan like 1)
- KIF22 (kinesin family member 22)
- HAND2 (heart and neural crest derivatives expressed 2)
- NHEJ1 (non-homologous end joining factor 1)
- RER1 (retention in endoplasmic reticulum sorting receptor 1)
- TRMT112 (tRNA methyltransferase activator subunit 11-2)
- PRX (periaxin)
- EEF1D (eukaryotic translation elongation factor 1 delta)
- MRPL24 (mitochondrial ribosomal protein L24)

Signature 3 from HPCA (85):
- VTI1B (vesicle transport through interaction with t-SNAREs 1B)
- PARN (poly(A)-specific ribonuclease)
- TIMM10 (translocase of inner mitochondrial membrane 10)
- KDELR1 (KDEL endoplasmic reticulum protein retention receptor 1)
- ARL6IP4 (ARF like GTPase 6 interacting protein 4)
- EIF4E2 (eukaryotic translation initiation factor 4E family member 2)
- CUEDC2 (CUE domain containing 2)
- MDH2 (malate dehydrogenase 2)
- TMEM147 (transmembrane protein 147)
- MRPS17 (mitochondrial ribosomal protein S17)
- POLR2G (RNA polymerase II subunit G)
- THAP3 (THAP domain containing 3)
- INTS5 (integrator complex subunit 5)
- AAAS (aladin WD repeat nucleoporin)
- ZFTRAF1 (zinc finger TRAF-type and ring finger containing 1)
- SNF8 (SNF8 subunit of ESCRT-II)
- GTF2H5 (general transcription factor IIH subunit 5)
- PODNL1 (podocan like 1)
- HIC1 (HIC ZBTB transcriptional repressor 1)
- NDUFB4 (NADH:ubiquinone oxidoreductase subunit B4)
- BAG3 (BAG cochaperone 3)
- ZNF446 (zinc finger protein 446)
- ATP6V1C1 (ATPase H+ transporting V1 subunit C1)
- RPL8 (ribosomal protein L8)
- ERCC1 (ERCC excision repair 1, endonuclease non-catalytic subunit)
- HAND2 (heart and neural crest derivatives expressed 2)
- MKRN2 (makorin ring finger protein 2)
- EMILIN1 (elastin microfibril interfacer 1)
- PTPN11 (protein tyrosine phosphatase non-receptor type 11)
- LAMP1 (lysosome associated membrane protein 1)
- LMAN2 (lectin, mannose binding 2)
- DDOST (dolichyl-diphosphooligosaccharide--protein glycosyltransferase non-catalytic subunit)
- INTS11 (integrator complex subunit 11)
- SPAG16 (sperm associated antigen 16)
- RPN1 (ribophorin I)
- NDUFA8 (NADH:ubiquinone oxidoreductase subunit A8)
- CUTA (cutA divalent cation tolerance homolog)
- MRPL24 (mitochondrial ribosomal protein L24)
- IMPDH1 (inosine monophosphate dehydrogenase 1)
- IQSEC2 (IQ motif and Sec7 domain ArfGEF 2)
- TMEM11 (transmembrane protein 11)
- CYC1 (cytochrome c1)
- SCAMP3 (secretory carrier membrane protein 3)
- LMOD1 (leiomodin 1)
- TMEM223 (transmembrane protein 223)
- SF3B5 (splicing factor 3b subunit 5)
- MRPS18B (mitochondrial ribosomal protein S18B)
- COMMD4 (COMM domain containing 4)
- NHEJ1 (non-homologous end joining factor 1)
- MRPS11 (mitochondrial ribosomal protein S11)
- TCTN3 (tectonic family member 3)
- STUB1 (STIP1 homology and U-box containing protein 1)
- KIF22 (kinesin family member 22)
- GSTM5 (glutathione S-transferase mu 5)
- COPZ1 (coat protein complex I subunit zeta 1)
- RNF7 (ring finger protein 7)
- IFT38 (intraflagellar transport 38)
- CABIN1 (calcineurin binding protein 1)
- PMPCA (peptidase, mitochondrial processing subunit alpha)
- SIX5 (SIX homeobox 5)
- RNF41 (ring finger protein 41)
- ZNF771 (zinc finger protein 771)
- SLC61A1 (solute carrier family 61 member 1)
- RER1 (retention in endoplasmic reticulum sorting receptor 1)
- YIF1A (Yip1 interacting factor homolog A, membrane trafficking protein)
- SPCS1 (signal peptidase complex subunit 1)
- TMEM161A (transmembrane protein 161A)
- TMEM184B (transmembrane protein 184B)
- CUL7 (cullin 7)
- STOML2 (stomatin like 2)
- SLC35A2 (solute carrier family 35 member A2)
- HMGXB3 (HMG-box containing 3)
- TRMT112 (tRNA methyltransferase activator subunit 11-2)
- EEF1D (eukaryotic translation elongation factor 1 delta)
- SNX17 (sorting nexin 17)
- OGFOD1 (2-oxoglutarate and iron dependent oxygenase domain containing 1)
- INTS15 (integrator complex subunit 15)
- SLC38A10 (solute carrier family 38 member 10)
- LRRC59 (leucine rich repeat containing 59)
- TBC1D17 (TBC1 domain family member 17)
- DCTD (dCMP deaminase)
- PRX (periaxin)
- GMPPA (GDP-mannose pyrophosphorylase A)
- NFATC4 (nuclear factor of activated T cells 4)
- TIMM44 (translocase of inner mitochondrial membrane 44)
